NLRC3
Homo sapiens, miEAA, miRTarBase mature

microRNAs (30):
hsa-miR-4786-5p, hsa-miR-8089, hsa-miR-1272, hsa-miR-6884-5p, hsa-miR-4684-5p, hsa-miR-6849-3p, hsa-miR-1343-5p, hsa-miR-548c-3p, hsa-miR-4649-3p, hsa-miR-3675-3p, hsa-miR-3926, hsa-miR-6827-3p, hsa-miR-7160-5p, hsa-miR-3190-5p, hsa-miR-4717-3p, hsa-miR-4478, hsa-miR-485-5p, hsa-miR-6825-5p, hsa-miR-3150a-3p, hsa-miR-4293, hsa-miR-6771-3p, hsa-miR-4700-5p, hsa-miR-548s, hsa-miR-6763-5p, hsa-miR-340-3p,
hsa-miR-3175, hsa-miR-3929, hsa-miR-4667-5p, hsa-miR-665, hsa-miR-939-5p
